# mucositis

Organism: Homo sapiens
Source: Alliance of Genome Resources disease annotations
Evidence codes: IAGP association of genotype and phenotype; IEA electronic annotation

A gastrointestinal system disease that is characterized by painful inflammation and ulceration of the mucous membranes lining the digestive tract.

Associated genes (9):
- ULK1 (unc-51 like autophagy activating kinase 1): implicated via orthology, IEA based on Ulk1 (Rno)
- GSTT1 (glutathione S-transferase theta 1): implicated, IAGP PMID:20303013
- PCNA (proliferating cell nuclear antigen): marker via orthology, IEA based on Pcna (Rno)
- MUC2 (mucin 2, oligomeric mucus/gel-forming): marker via orthology, IEA based on Muc2 (Rno)
- IL1B (interleukin 1 beta): implicated via orthology, IEA based on Il1b (Rno)
- MKI67 (marker of proliferation Ki-67): marker via orthology, IEA based on Mki67 (Rno)
- MUC4 (mucin 4, cell surface associated): marker via orthology, IEA based on Muc4 (Rno)
- NOS2 (nitric oxide synthase 2): marker via orthology, IEA based on Nos2 (Rno)
- ELANE (elastase, neutrophil expressed): implicated via orthology, IEA based on Elane (Rno)

Identifier: DOID:0080178
Synonyms: mucositides
Parent terms: is a gastroenteritis; is a mouth disease
